Organism: Canis lupus familiaris
Source: Gene Ontology annotations
Aspect: molecular function
Evidence codes: IBA biological aspect of ancestor; IEA electronic annotation

Genes annotated directly (2):
- MBD4 (methyl-CpG binding domain 4, DNA glycosylase): enables, IEA
- TDG (thymine DNA glycosylase): enables, IBA; IEA

GO term: pyrimidine-specific mismatch base pair DNA N-glycosylase activity
Catalysis of the removal of mismatched pyrimidine bases in DNA. Enzymes with this activity recognize and remove pyrimidines present in mismatches by cleaving the N-C1' glycosidic bond between the target damaged DNA base and the deoxyribose sugar. The reaction releases a free base and leaves an apyrimidinic (AP) site.
Identifier: GO:0008263
Synonyms: G/T-mismatch-specific thymine-DNA glycosylase activity
Parent terms: is a mismatch base pair DNA N-glycosylase activity
Child terms with annotated genes: G/U mismatch-specific uracil-DNA glycosylase activity (1); G/T mismatch-specific thymine-DNA glycosylase activity (1)
